PCDHB16
Homo sapiens, Harmonizome dataset Pathway Commons Protein-Protein Interactions

protocadherin beta 16. This gene is a member of the protocadherin beta gene cluster, one of three related gene clusters tandemly linked on chromosome five. The gene clusters demonstrate an unusual genomic organization similar to that of B-cell and T-cell receptor gene clusters. The beta cluster contains 16 genes and 3 pseudogenes, each encoding 6 extracellular cadherin domains and a cytoplasmic tail that deviates from others in the cadherin superfamily. The extracellular domains interact in a homophilic manner to specify differential cell-cell connections. Unlike the alpha and gamma clusters, the transcripts from these genes are made up of only one large exon, not sharing common 3' exons as expected. These neural cadherin-like cell adhesion proteins are integral plasma membrane proteins. Their specific functions are unknown but they most likely play a critical role in the establishment and function of specific cell-cell neural connections. [provided by RefSeq, Jul 2008] (NCBI Entrez Gene Database, 57717)

Link: http://www.ncbi.nlm.nih.gov/gene/57717
Set type: interacting protein
Association: protein-protein associations from low-throughput or high-throughput protein-protein interaction data
Measurement: association by data aggregation

Genes (13):
SRC, FER, PTPN1, EGFR, CSNK2B, CTNND2, ERBB3, CSNK2A1, CSNK2A2, ERBB2, ERBB4, FYN, CTNND1
